Organism: Homo sapiens
Source: MSigDB 2026.2.Hs, GO biological process

Members (24):
- ATP6AP1 (ATPase H+ transporting accessory protein 1)
- ATP6AP2 (ATPase H+ transporting accessory protein 2)
- ATP6V0A1 (ATPase H+ transporting V0 subunit a1)
- ATP6V0B (ATPase H+ transporting V0 subunit b)
- ATP6V0C (ATPase H+ transporting V0 subunit c)
- ATP6V1A (ATPase H+ transporting V1 subunit A)
- ATP6V1D (ATPase H+ transporting V1 subunit D)
- ATP6V1F (ATPase H+ transporting V1 subunit F)
- ATP6V1H (ATPase H+ transporting V1 subunit H)
- CLN3 (CLN3 lysosomal/endosomal transmembrane protein, battenin)
- CLN5 (CLN5 lysosomal BMP synthase)
- CLN6 (CLN6 transmembrane ER protein)
- CREG1 (cellular repressor of E1A stimulated genes 1)
- GRN (granulin precursor)
- LAMP1 (lysosome associated membrane protein 1)
- LAMP2 (lysosome associated membrane protein 2)
- PPT1 (palmitoyl-protein thioesterase 1)
- RNASEK (ribonuclease K)
- SNAPIN (SNAP associated protein)
- TCIRG1 (T cell immune regulator 1, ATPase H+ transporting V0 subunit a3)
- TMEM9 (transmembrane protein 9)
- VMA12 (vacuolar ATPase assembly factor VMA12)
- VMA21 (vacuolar ATPase assembly factor VMA21)
- VMA22 (vacuolar ATPase assembly factor VMA22)

Set: GOBP_LYSOSOMAL_LUMEN_ACIDIFICATION
lysosomal lumen acidification
Exact source: GO:0007042
